Organism: Drosophila melanogaster
Source: FlyBase phenotype annotations (phenotypic class, or the anatomical structure affected)

Genes whose perturbation gives this phenotype (1):
- hh (hedgehog): hh<19> PMID:8951072

Phenotype: neuroblast NB2-3
Neuroblast that delaminates at S5 and produces a primary lineage, of approximately 10 neurons, in thoracic segments only (Schmid et al., 1999; Birkholz et al., 2013; Lacin and Truman, 2016; Urbach et al., 2016). These primary neurons are mainly immature motor neurons that will connect to muscle targets in the adult (Lacin and Truman, 2016). In abdominal hemisegments it can be observed at embryonic stage 17, but it either does not divide or all progeny die (Schmid et al., 1999). In the larva, it resumes proliferation in all thoracic segments and generates postembryonic lineage 15, consisting of a large number of leg motor neurons and glia (Lacin and Truman, 2016).
Identifier: FBbt:00001421
Synonyms: lineage 15 neuroblast; lineage NB2-3 neuroblast; NB 15; neuroblast 15; neuroblast NB2-3
Parent terms: is a stage 5 neuroblast; is a neuroglioblast; is a segmentally-repeated neuroblast
